Organism: Caenorhabditis elegans
Source: WormCat

Genes (4):
cmtr-2, cmtr-1, tgs-1, tag-72

Category: mRNA functions: methylation: cap
